Organism: Homo sapiens
Source: Harmonizome dataset Reactome Pathways 2014
Set type: pathway

Genes (29):
ASZ1, DDX4, FKBP6, HENMT1, HSP90AA1, MAEL, MOV10L1, MYBL1, PIWIL1, PIWIL2, PIWIL4, PLD6, POLR2A, POLR2B, POLR2C, POLR2D, POLR2E, POLR2F, POLR2G, POLR2H, POLR2I, POLR2J, POLR2K, POLR2L, TDRD1,
TDRD12, TDRD6, TDRD9, TDRKH

Gene list: PIWI-interacting RNA (piRNA) biogenesis
Link: http://www.reactome.org/PathwayBrowser/#/R-HSA-5601884
